Gene list: gabrb1
Organism: Homo sapiens
Source: Harmonizome dataset GeneRIF Biological Term Annotations
Set type: biological term
Association: gene-biological term associations from literature-supported statements describing functions of genes
Measurement: association by literature curation
gamma-aminobutyric acid (GABA) A receptor, beta 1. The gamma-aminobutyric acid (GABA) A receptor is a multisubunit chloride channel that mediates the fastest inhibitory synaptic transmission in the central nervous system. This gene encodes GABA A receptor, beta 1 subunit. It is mapped to chromosome 4p12 in a cluster comprised of genes encoding alpha 4, alpha 2 and gamma 1 subunits of the GABA A receptor. Alteration of this gene is implicated in the pathogenetics of schizophrenia. [provided by RefSeq, Jul 2008] (NCBI Entrez Gene Database, 2560)

Genes (2):
GABRA4 GABRB1
